# flat acetabular roof

Organism: Homo sapiens
Source: Harmonizome dataset HPO Gene-Disease Associations
Set type: phenotype
Association: gene-phenotype associations by mapping disease genes to disease phenotypes
Measurement: association by data aggregation

Flattening of the superior part of the acetabulum, which is a cup-shaped cavity at the base of the hipbone into which the ball-shaped head of the femur fits. The acetabular roof thereby appears horizontal rather than arched, as it normally does. (Human Phenotype Ontology, HP_0003180)

Genes (10):
TRPV4, COL2A1, SLC26A2, DYM, FLNB, MATN3, GNPTAB, INPPL1, SLC35D1, CANT1

Link: http://compbio.charite.de/hpoweb/showterm?id=HP:0003180
